prothoracic segment
Drosophila melanogaster, Alliance of Genome Resources curated wild-type expression

The first (most anterior) segment of the thorax.

Identifier: FBbt:00000017
Parent terms: is a thoracic segment
Child terms with annotated genes: embryonic prothoracic segment (9); embryonic/larval anterior spiracle (31); larval prothoracic segment (30); prothoracic nerve (2); adult prothoracic segment (88); prothoracic neuromere (6); chordotonal organ of prothoracic segment (6); prothoracic pretarsus (1); prothoracic segment anterior compartment (1); prothoracic segment posterior compartment (2); prothoracic neuroblast NB3-5 (1)

Genes expressed here (10):
- Dfd (Deformed): (embryonic stage, transcript expression) PMID:1360402
- dib (disembodied): (third instar larval stage, RNA in situ) PMID:10976044
- Dll (Distal-less): (embryonic stage 13, in situ reporter) PMID:17223100; (embryonic stage 14, in situ reporter) PMID:17223100; 1 more
- jing (jing): (embryonic stage, in situ reporter) PMID:8104141
- nub (nubbin): (embryonic stage 13, RNA in situ) PMID:1685891; (embryonic stage 12, RNA in situ) PMID:1685891
- pdm2 (POU domain protein 2): (embryonic stage 13, RNA in situ) PMID:1685891; (embryonic stage 12, RNA in situ) PMID:1685891
- Pi3K21B (Pi3K21B): (embryonic stage 16, northern) PMID:9370280
- Scr (Sex combs reduced): (embryonic stage 13, immunohistochemistry) PMID:2565809; (embryonic stage 14, immunohistochemistry) PMID:3117618; 9 more
- tsh (teashirt): (embryonic stage 16, in situ reporter) PMID:28305845; (embryonic stage 12, in situ reporter) PMID:28305845; 6 more
- unpg (unplugged): (embryonic stage, in situ reporter) PMID:8582298; (embryonic stage 9, RNA in situ) PMID:8582298; 1 more

Further genes annotated to more specific terms (148):
18w, ac, Act57B, al, alphaTub85E, Alr, Antp, ap, Appl, ase, ato, bab1, betaTub60D, bon, br, Burs, cato, CdGAPr, CG10345, CheA29a, CheB38a, CheB38b, CheB38c, CheB42a, CheB42b,
CheB42c, CheB53a, CheB53b, CheB74a, CheB93a, CheB93b, Cht2, crc, Csp, ct, Cyp4d21, Ddc, Desi, dlg1, dpp, ds, dsb, dsx, e, Eh, emp, esg, Fas2, fkh, FMRFaR,
for, fru, gcm, GluRIIA, Gr22b, Gr22c, Gr22d, Gr22e, Gr28a, Gr28b, Gr32a, Gr33a, Gr36a, Gr39a, Gr39b, Gr43a, Gr58c, Gr59a, Gr59d, Gr5a, Gr61a, Gr64c, Gr64e, Gr64f, Gr66a,
Gr68a, Gr89a, Gr8a, Gr93b, Gr98d, grh, grn, Gyc89Db, ham, heca, Hr39, Ir20a, Ir47a, Ir52a, Ir52c, Ir52d, Ir52e, Ir56b, Ir56d, Ir62a, Ir76b, Ir7a, Ir94h, js, klu,
L, l(3)E8-3-54, lama, lms, lncRNA:sphinx, Met, Mmp1, MsrA, mthl10, NaCP60E, nau, Obp19d, Obp57d, Obp57e, pain, Pak, pb, per, pes, phtm, Pka-C1, Pkn, Poxn, ppk11, ppk13,
ppk19, ppk23, ppk25, rgn, scb, Sema1a, sens, Ser, Sh, shg, slbo, smid, Snmp2, stan, Syt1, T48, tau, Tmc, Toll-7, unc-4, vg, VGlut, Wnt5
